# ZNF488 (zinc finger protein 488)

Organism: Homo sapiens
Source: ChEA3 tissue library, lung
Content: genes co-expressed with the factor in samples of this tissue

Co-expressed genes (300):
WNT7B, ANKRD2, U2AF2, KRT7, SLC25A10, TKT, IRAK1, CLUH, AHSA1, NLRP2, INHBB, KLK5, SOX12, ACTN4, PANX2, MAGEA6, SSRP1, GEMIN4, KRT80, KLK6, NCAPD2, FOXM1, RP5-878I13.2, ATIC, LHX1,
HNRNPA1P33, PLK1, SHMT1, SLC35F3, CCT5, USP5, DYNC2I2, MCM7, DAG1, PELP1, CACNG4, PPM1G, AHCY, EIF5A, SP6, VANGL1, DLST, VGLL1, PTGES, CDCA5, TRIM16L, JPT2, ALDH1A3, ABTB2, TNFRSF21,
G6PD, LASP1, CTXN1, REPIN1, UNG, PRPF19, MAGEA3, FBXL19, FTLP12, SOX15, KRT18, PABPC4, TRAF7, TNNT1, FAM131C, WWC1, FKBP4, ZC3H18, PPP6R1, MAL, MBOAT7, FSCN1, BCAN, DHX33, SLC5A6,
TRIM16, YWHAG, SRMS, RP11-22B23.2, COASY, KLK8, TCOF1, ZNF865, RAB15, CTD-2318O12.1, PRPF8, KRT8, CSAG3, NHSL3, ANKS6, RP11-40F6.1, AIF1L, HDGF, ZNF768, PKP2, TRIM28, RNF224, SBK3, ARHGAP11A, C1QTNF6,
UGT1A3, CALB2, NSUN2, NKRF, QSOX2, BCL9L, GPR78, SLC28A1, SULF2, NELFB, NACC1, DBNDD1, LARP1, LAS1L, ZMYND19, JPH2, SENP3, TRAP1, RP11-551L14.7, EPB41L1, SLC2A4RG, CCT7, TTLL12, ENTR1, LRRC20,
CDK1, CUL3, TPX2, RPUSD1, HNRNPUL2-BSCL2, KDM1A, TSEN34, RUMY2, SPINDOC, ZBTB12, MAGEA2B, TRMT61A, INA, MGAT5B, HNRNPL, KIF2C, KIF4A, CDC42BPB, SCAF1, SAPCD2, PTBP1, TSSK5P, DOCK3, RFWD3, KEAP1,
NDC1, DPH2, GPR158, HMGA1P5, IGLJCOR18, RCCD1, MICALL1, OLA1, PHKA1, RABL6, PPP2R2C, LRRC42, AKR1B1, NAT2, FANCI, ANXA8L1, BOP1, MISP, RP4-740C4.5, IARS2, PLEKHG6, ZNF787, STIP1, FBL, TMEM184B,
MCM4, MCM2, DDX54, GPC1, SCRIB, GCLM, ESPL1, CAD, TMEM250, OSR2, PRDX1, AP1S1, NCAPH, FLNB, POLD1, RPS6KA4, ALYREF, DNAAF5, SPIN4, MEN1, EIF4G1, PSMD2, YWHAE, KREMEN2, AIFM1,
EIF4H, SNRNP200, SACK1H, RNF26, TARS1, TSR1, TYMS, TIMELESS, HTATSF1, XRCC3, CNOT3, MAZ, NONO, HMMR, PRC1, LMNB2, KIF18B, HACD2, ZWINT, BAIAP2L1, MYBL2, ECEL1P1, GINS1, PDAP1, TCFL5,
RACGAP1, NR2F6, CCT4, EIF3B, NLGN2, ADISSP, EPOP, CDC20, CSAG4, TMEM278, IL22RA1, GRIN2D, SETD1A, INCENP, KIF23, SMC1A, TRIM29, KRT13, PPP1R14B, SMPD4, KPNA2, ZNF598, PTPA, PRR22, NUP62,
LIG1, PEX5, ATP5MF-PTCD1, RP11-415I12.2, SLC7A5, NCAPG2, GIT1, DROSHA, PCNX3, MRPL12, DYNC1H1, AKT1S1, SART1, SPAG5, ATXN2L, MLF2, HCFC1, RP11-736N17.9, CARM1, MRGBP, RCC1L, NUCLEOLIN, CKAP5, SAMD1, NKX6-1,
WDR5, HNRNPUL1, HSP90AA1, TICRR, GTSE1, DPY19L2P5, RP11-381E24.1, OR1F1, UCK2, PKM, NR0B1, SET, RECQL4, CHERP, MGAT4B, TLE1, FSTL5, CAPN1, PES1, CCDC86, MRPS35, ORC1, NOLC1, VCX3B, USP22
